microRNA set: PCNXL3
Species: Homo sapiens
Database: miEAA, NPInter mature

microRNAs (32):
- hsa-miR-1255a
- hsa-miR-1255b-5p
- hsa-miR-126-3p
- hsa-miR-1269a
- hsa-miR-1296-5p
- hsa-miR-142-3p
- hsa-miR-186-3p
- hsa-miR-188-3p
- hsa-miR-1972
- hsa-miR-2861
- hsa-miR-30b-3p
- hsa-miR-3133
- hsa-miR-3148
- hsa-miR-3152-3p
- hsa-miR-3153
- hsa-miR-3155a
- hsa-miR-3192-5p
- hsa-miR-323a-3p
- hsa-miR-373-3p
- hsa-miR-4255
- hsa-miR-4257
- hsa-miR-4328
- hsa-miR-484
- hsa-miR-485-3p
- hsa-miR-497-3p
- hsa-miR-548c-3p
- hsa-miR-551b-3p
- hsa-miR-615-3p
- hsa-miR-616-3p
- hsa-miR-627-5p
- hsa-miR-668-3p
- hsa-miR-939-5p
